PMC2651433__F4
Homo sapiens, Harmonizome dataset PFOCR Pathway Figure Associations 2024

The Importance of NAD in Multiple Sclerosis. (Pathway Figure Optical Character Recognition, )

Study: PMC2651433
Link: https://pfocr.wikipathways.org/figures/PMC2651433__F4.html
Set type: pathway
Association: protein-pathway associations extracted from figures in published literature
Measurement: association by literature curation

Genes (24):
CD38, IFNG, PARG, PARP1, PARP10, PARP11, PARP12, PARP14, PARP15, PARP16, PARP2, PARP3, PARP4, PARP6, PARP8, PARP9, SIRT1, SIRT2, SIRT3, SIRT4, SIRT5, SIRT6, SIRT7, TRPM2
